salicylic acid metabolic process
Arabidopsis thaliana, Gene Ontology annotations

The chemical reactions and pathways involving of salicylic acid (2-hydroxybenzoic acid), a derivative of benzoic acid.

Identifier: GO:0009696
Synonyms: salicylic acid metabolism
Parent terms: is a phenol-containing compound metabolic process; is a monocarboxylic acid metabolic process; is a benzene-containing compound metabolic process
Child terms with annotated genes: salicylic acid biosynthetic process (9); salicylic acid catabolic process (4)
Aspect: biological process
Evidence codes: IBA biological aspect of ancestor; IDA direct assay; IMP mutant phenotype

Genes annotated directly (7):
- UGT74F2 (UDP-glucosyltransferase 74F2): acts upstream of or within, IMP PMID:18248508
- MES9 (methyl esterase 9): acts upstream of or within, IDA PMID:18467465 | involved in, IBA
- MES4 (methyl esterase 4): acts upstream of or within, IDA PMID:18643994 | involved in, IBA
- UGT74F1 (UDP-glycosyltransferase 74 F1): acts upstream of or within, IMP PMID:18248508
- MES1 (methyl esterase 1): acts upstream of or within, IMP PMID:18643994 | involved in, IBA
- ACL (acetone-cyanohydrin lyase): acts upstream of or within, IMP PMID:18467465 | involved in, IBA
- MES7 (methyl esterase 7): acts upstream of or within, IDA PMID:18467465 | involved in, IBA

Genes annotated directly: involved in, IBA (14):
- MES10 (methylesterase)
- MES11 (methyl esterase 11)
- MES12 (methyl esterase 12)
- MES13 (methyl esterase 13)
- MES14 (methyl esterase 14)
- MES15 (methyl esterase 15)
- MES16 (methyl esterase 16)
- MES17 (methyl esterase 17)
- MES18 (methyl esterase 18)
- MES19 (methyl esterase 19)
- MES3 (methyl esterase 3)
- MES5 (methyl esterase 5)
- MES6 (methyl esterase 6)
- MES8 (methyl esterase 8)

Further genes annotated to more specific terms (13):
- AT4G10490 (2-oxoglutarate (2OG) and Fe(II)-dependent oxygenase superfamily protein)
- PAL1 (PHE ammonia lyase 1)
- EDS5 (MATE efflux family protein)
- NLA (SPX (SYG1/Pho81/XPR1) domain-containing protein)
- PHB3 (prohibitin 3)
- EPS1 (HXXXD-type acyl-transferase family protein)
- AHBP-1B (bZIP transcription factor family protein)
- DMR6 (2-oxoglutarate (2OG) and Fe(II)-dependent oxygenase superfamily protein)
- CBP60G (Cam-binding protein 60-like G)
- ICS2 (isochorismate synthase 2)
- EDS16 (ADC synthase superfamily protein)
- NFXL1 (NF-X-like 1)
- AT4G10500 (2-oxoglutarate (2OG) and Fe(II)-dependent oxygenase superfamily protein)
